autoimmune polyendocrine syndrome
Xenopus tropicalis, Alliance of Genome Resources disease annotations

An autoimmune disease of endocrine system characterized by abnormal functioning of the immune system that causes auto-reactivity against endocrine organs.

Identifier: DOID:14040
Synonyms: AIRE deficiencies; AIRE deficiency; APECED; autoimmune polyendocrinopathies; autoimmune polyendocrinopathy; autoimmune polyendocrinopathy, candidiasis, ectodermal dystrophy
Parent terms: is a autoimmune disease of endocrine system
Child terms with annotated genes: autoimmune polyendocrine syndrome type 1 (3); autoimmune polyendocrine syndrome type 2 (2)
Evidence codes: IEA electronic annotation

Associated genes (3):
- aire (autoimmune regulator): implicated via orthology, IEA based on Aire (Rno); IEA based on AIRE (Hsa)
- mhc2-daa (major histocompatibility complex, class II, DA alpha): implicated via orthology, IEA based on HLA-DQA1 (Hsa)
- mhc2-dab (major histocompatibility complex, class II, DA beta): implicated via orthology, IEA based on HLA-DQB1 (Hsa), HLA-DRB1 (Hsa)

Further genes annotated to more specific terms (2):
- gh2 (growth hormone 2)
- ghrh (growth hormone releasing hormone)
